negative regulation of catalytic activity (GO:0043086)
Homo sapiens, miEAA, GO Annotations indirect mature

microRNAs (197):
hsa-miR-100-5p hsa-miR-6511a-5p hsa-miR-30e-5p hsa-miR-6516-5p hsa-miR-519a-3p hsa-miR-6077 hsa-miR-21-5p hsa-miR-6745 hsa-miR-363-3p hsa-miR-519b-5p hsa-miR-548v hsa-miR-4763-3p hsa-miR-363-5p hsa-miR-7150 hsa-miR-200c-3p hsa-miR-2467-3p hsa-miR-760 hsa-miR-6131 hsa-miR-4471 hsa-miR-1247-3p hsa-miR-4755-5p hsa-miR-4266 hsa-miR-1185-1-3p hsa-miR-6888-5p hsa-miR-19a-5p
hsa-miR-5088-3p hsa-miR-877-3p hsa-miR-29a-3p hsa-miR-5006-3p hsa-miR-195-5p hsa-miR-7844-5p hsa-miR-1185-2-3p hsa-miR-1252-3p hsa-miR-27b-3p hsa-miR-4662b hsa-miR-211-5p hsa-miR-377-3p hsa-miR-154-3p hsa-miR-34a-5p hsa-miR-7-5p hsa-miR-7157-5p hsa-miR-144-3p hsa-miR-1301-3p hsa-miR-1271-5p hsa-miR-1-3p hsa-miR-557 hsa-miR-410-3p hsa-miR-487b-5p hsa-miR-515-5p hsa-miR-7856-5p
hsa-miR-10a-5p hsa-miR-6759-3p hsa-miR-583 hsa-miR-212-5p hsa-miR-556-5p hsa-miR-3616-3p hsa-miR-326 hsa-miR-2116-5p hsa-miR-519e-5p hsa-miR-186-5p hsa-miR-4310 hsa-miR-203a-3p hsa-miR-1292-5p hsa-miR-651-3p hsa-miR-193b-3p hsa-miR-4257 hsa-miR-3123 hsa-miR-3670 hsa-miR-523-5p hsa-miR-3975 hsa-miR-4426 hsa-miR-6830-3p hsa-miR-30b-5p hsa-miR-93-3p hsa-miR-24-3p
hsa-miR-30a-5p hsa-miR-518f-5p hsa-miR-4312 hsa-miR-215-5p hsa-miR-1253 hsa-miR-34b-3p hsa-miR-5196-3p hsa-miR-155-5p hsa-miR-4745-5p hsa-miR-335-3p hsa-miR-4677-5p hsa-miR-218-5p hsa-miR-7156-5p hsa-miR-6761-3p hsa-miR-6739-3p hsa-miR-181a-5p hsa-miR-3662 hsa-miR-3612 hsa-miR-1277-3p hsa-miR-3153 hsa-miR-4273 hsa-miR-6733-5p hsa-miR-3910 hsa-miR-4302 hsa-miR-23b-3p
hsa-miR-136-3p hsa-miR-4537 hsa-miR-590-3p hsa-miR-6768-5p hsa-miR-377-5p hsa-miR-522-5p hsa-miR-432-5p hsa-miR-22-5p hsa-miR-4719 hsa-miR-615-3p hsa-miR-4761-3p hsa-miR-374a-3p hsa-miR-124-3p hsa-miR-511-5p hsa-miR-520c-5p hsa-miR-6871-5p hsa-miR-4645-3p hsa-miR-519d-5p hsa-miR-4757-5p hsa-miR-8071 hsa-miR-6744-3p hsa-miR-6086 hsa-miR-6499-3p hsa-miR-125b-5p hsa-miR-146a-5p
hsa-miR-129-5p hsa-miR-9-5p hsa-miR-4307 hsa-miR-6739-5p hsa-miR-139-5p hsa-miR-4647 hsa-miR-296-5p hsa-miR-30d-5p hsa-miR-7151-3p hsa-miR-548an hsa-miR-4736 hsa-miR-138-5p hsa-miR-539-3p hsa-miR-149-5p hsa-miR-4793-5p hsa-miR-5700 hsa-miR-518d-5p hsa-miR-425-5p hsa-miR-1910-3p hsa-miR-580-3p hsa-miR-182-5p hsa-miR-4517 hsa-miR-1296-5p hsa-miR-1179 hsa-miR-192-5p
hsa-miR-448 hsa-miR-4477b hsa-miR-8059 hsa-miR-518e-5p hsa-miR-204-5p hsa-miR-4700-3p hsa-miR-30c-5p hsa-miR-4481 hsa-miR-34c-5p hsa-miR-650 hsa-miR-205-3p hsa-miR-3138 hsa-miR-4777-5p hsa-miR-449a hsa-miR-6770-5p hsa-miR-29b-3p hsa-miR-6807-5p hsa-miR-4539 hsa-miR-1304-5p hsa-miR-1207-5p hsa-miR-487a-3p hsa-miR-200b-3p hsa-miR-4681 hsa-miR-507 hsa-miR-133a-5p
hsa-miR-5007-3p hsa-miR-627-3p hsa-miR-935 hsa-miR-455-3p hsa-miR-526a-5p hsa-miR-96-5p hsa-miR-519a-5p hsa-miR-1293 hsa-miR-26b-5p hsa-miR-4289 hsa-miR-5695 hsa-miR-1827 hsa-miR-3663-3p hsa-miR-519c-5p hsa-miR-505-5p hsa-miR-30a-3p hsa-miR-6878-3p hsa-miR-101-3p hsa-miR-29c-3p hsa-miR-623 hsa-miR-10b-5p hsa-miR-19b-3p
